Organism: Rattus norvegicus
Source: Gene Ontology annotations
Aspect: cellular component
Evidence codes: IBA biological aspect of ancestor

Genes annotated directly (1):
- Lsm10 (LSM10, U7 small nuclear RNA associated): is active in, IBA

GO term: cytoplasmic U snRNP body
A focus in the cytoplasm that contains uridine-rich small nuclear ribonucleoproteins (U snRNPs) and essential snRNP assembly factors. These U bodies are invariably found in association with P bodies.
Identifier: GO:0071254
Synonyms: U body; U-body
Parent terms: is a cytoplasmic ribonucleoprotein granule
